# SUPT7L

Organism: Homo sapiens
Source: miEAA, miRTarBase mature

microRNAs (54):
- hsa-miR-137-3p
- hsa-miR-3689c
- hsa-miR-363-3p
- hsa-miR-548at-5p
- hsa-miR-3174
- hsa-miR-5681a
- hsa-miR-1910-3p
- hsa-miR-3612
- hsa-miR-30b-3p
- hsa-miR-92a-3p
- hsa-miR-6511a-5p
- hsa-miR-3689a-3p
- hsa-miR-23b-3p
- hsa-miR-18a-5p
- hsa-miR-455-3p
- hsa-miR-5000-3p
- hsa-miR-25-3p
- hsa-miR-4785
- hsa-miR-4436a
- hsa-miR-488-3p
- hsa-miR-3689b-3p
- hsa-miR-1279
- hsa-miR-6883-5p
- hsa-miR-149-3p
- hsa-miR-6780a-5p
- hsa-miR-18b-5p
- hsa-miR-4495
- hsa-miR-3171
- hsa-miR-6516-5p
- hsa-miR-4735-3p
- hsa-miR-3192-5p
- hsa-miR-6779-5p
- hsa-miR-1827
- hsa-miR-4257
- hsa-miR-6086
- hsa-miR-4728-5p
- hsa-miR-650
- hsa-miR-6799-5p
- hsa-miR-2467-3p
- hsa-miR-6730-5p
- hsa-miR-6499-3p
- hsa-miR-500a-3p
- hsa-miR-6785-5p
- hsa-miR-767-5p
- hsa-miR-32-5p
- hsa-miR-92b-3p
- hsa-miR-31-3p
- hsa-miR-128-3p
- hsa-miR-1273h-5p
- hsa-miR-448
- hsa-miR-561-3p
- hsa-miR-377-5p
- hsa-miR-7106-5p
- hsa-miR-367-3p
